Curated Gene Ontology annotations of one organism
Evidence codes: EXP inferred from experiment; ISS sequence or structural similarity

5'-3' RNA polymerase activity (molecular function, GO:0034062)
- rpo2C (DNA-directed RNA polymerase subunit Rpo2C): enables, ISS
- rpo2N (DNA-directed RNA polymerase subunit Rpo2N): enables, ISS

L-fuculose-phosphate aldolase activity (molecular function, GO:0008738)
- fucA (L-fuculose phosphate aldolase): enables, ISS

UDP-N-acetyl-D-mannosamine dehydrogenase activity (molecular function, GO:0089714)
- wecC (UDP-N-acetyl-D-mannosamine dehydrogenase): enables, ISS

glycine-tRNA ligase activity (molecular function, GO:0004820)
- glyS (Glycine--tRNA ligase): enables, ISS

homoserine O-acetyltransferase activity (molecular function, GO:0004414)
- metXA (Homoserine O-acetyltransferase): enables, EXP PMID:28581482

protein dimerization activity (molecular function, GO:0046983)
- glyS: enables, ISS

zinc ion binding (molecular function, GO:0008270)
- fucA: enables, ISS

cytoplasm (cellular component, GO:0005737)
- rpo2C: located in, ISS
- rpo2N: located in, ISS

proteasome core complex, alpha-subunit complex (cellular component, GO:0019773)
- psmA (Proteasome subunit alpha): part of, ISS

Organism: Methanococcus vannielii SB
